# NON RARE IN EUROPE: Specific language impairment ORPHA:458713

Organism: Homo sapiens
Source: Enrichr library Orphanet Augmented 2021
Set type: genes associated with a disease
Resource: http://www.orphadata.org/

Genes (101):
- AHCTF1 (AT-hook containing transcription factor 1)
- AQR (aquarius intron-binding spliceosomal factor)
- ASCC3 (activating signal cointegrator 1 complex subunit 3)
- BCLAF1 (BCL2 associated transcription factor 1)
- BTAF1 (B-TFIID TATA-box binding protein associated factor 1)
- CCNT1 (cyclin T1)
- CDC73 (cell division cycle 73)
- CEBPZ (CCAAT enhancer binding protein zeta)
- CTDSPL2 (CTD small phosphatase like 2)
- CWC22 (CWC22 spliceosome associated protein)
- DCAF1 (DDB1 and CUL4 associated factor 1)
- DCAF17 (DDB1 and CUL4 associated factor 17)
- DDX20 (DEAD-box helicase 20)
- DHX15 (DEAH-box helicase 15)
- DNA2 (DNA replication helicase/nuclease 2)
- EDRF1 (erythroid differentiation regulatory factor 1)
- FANCM (FA complementation group M)
- G2E3 (G2/M-phase specific E3 ubiquitin protein ligase)
- HAUS6 (HAUS augmin like complex subunit 6)
- HEATR1 (HEAT repeat containing 1)
- ICE1 (interactor of little elongation complex ELL subunit 1)
- INTS2 (integrator complex subunit 2)
- INTS8 (integrator complex subunit 8)
- IREB2 (iron responsive element binding protein 2)
- KLHL11 (kelch like family member 11)
- LEMD3 (LEM domain containing 3)
- LTN1 (listerin E3 ubiquitin protein ligase 1)
- MIER3 (MIER family member 3)
- MTF2 (metal response element binding transcription factor 2)
- MTREX (Mtr4 exosome RNA helicase)
- NAA15 (N-alpha-acetyltransferase 15, NatA auxiliary subunit)
- NAA25 (N-alpha-acetyltransferase 25, NatB auxiliary subunit)
- NAA35 (N-alpha-acetyltransferase 35, NatC auxiliary subunit)
- NCBP1 (nuclear cap binding protein subunit 1)
- NFXL1 (nuclear transcription factor, X-box binding like 1)
- NUFIP2 (nuclear FMR1 interacting protein 2)
- NUP153 (nucleoporin 153)
- NUP155 (nucleoporin 155)
- NUP160 (nucleoporin 160)
- NUP205 (nucleoporin 205)
- NUP54 (nucleoporin 54)
- NUP58 (nucleoporin 58)
- ORC2 (origin recognition complex subunit 2)
- OTUD6B (OTU deubiquitinase 6B)
- PARG (poly(ADP-ribose) glycohydrolase)
- PARGP1 (PARG pseudogene 1)
- PDS5A (PDS5 cohesin associated factor A)
- PIK3R4 (phosphoinositide-3-kinase regulatory subunit 4)
- POLR1B (RNA polymerase I subunit B)
- POLR2B (RNA polymerase II subunit B)
- PPAT (phosphoribosyl pyrophosphate amidotransferase)
- PRMT3 (protein arginine methyltransferase 3)
- PRMT9 (protein arginine methyltransferase 9)
- PRPF40A (pre-mRNA processing factor 40A)
- RANBP2 (RAN binding protein 2)
- RBAK (RB associated KRAB zinc finger)
- RBM12 (RNA binding motif protein 12)
- RBM12B (RNA binding motif protein 12B)
- RBM15 (RNA binding motif protein 15)
- RBM27 (RNA binding motif protein 27)
- RLF (RLF zinc finger)
- RNGTT (RNA guanylyltransferase and 5'-phosphatase)
- RPAP3 (RNA polymerase II associated protein 3)
- SASS6 (SAS-6 centriolar assembly protein)
- SCAF8 (SR-related CTD associated factor 8)
- SDAD1 (SDA1 domain containing 1)
- SMARCA5 (SNF2 related chromatin remodeling ATPase 5)
- SMARCAD1 (SNF2 related chromatin remodeling ATPase with DExD box 1)
- SRBD1 (S1 RNA binding domain 1)
- SRPK1 (SRSF protein kinase 1)
- TAF1A (TATA-box binding protein associated factor, RNA polymerase I subunit A)
- TAF2 (TATA-box binding protein associated factor 2)
- TAF5 (TATA-box binding protein associated factor 5)
- TFAM (transcription factor A, mitochondrial)
- TGS1 (trimethylguanosine synthase 1)
- TOPBP1 (DNA topoisomerase II binding protein 1)
- TOPORS (TOP1 binding arginine/serine rich protein, E3 ubiquitin ligase)
- TPR (translocated promoter region, nuclear basket protein)
- TXLNG (taxilin gamma)
- U2SURP (U2 snRNP associated SURP domain containing)
- UBA6 (ubiquitin like modifier activating enzyme 6)
- UTP15 (UTP15 small subunit processome component)
- VIRMA (vir like m6A methyltransferase associated)
- WAPL (WAPL cohesin release factor)
- WDR36 (WD repeat domain 36)
- WDR43 (WD repeat domain 43)
- WDR75 (WD repeat domain 75)
- WRN (WRN RecQ like helicase)
- XRN2 (5'-3' exoribonuclease 2)
- ZGRF1 (zinc finger GRF-type containing 1)
- ZMYM1 (zinc finger MYM-type containing 1)
- ZNF138 (zinc finger protein 138)
- ZNF180 (zinc finger protein 180)
- ZNF184 (zinc finger protein 184)
- ZNF280C (zinc finger protein 280C)
- ZNF484 (zinc finger protein 484)
- ZNF644 (zinc finger protein 644)
- ZNF678 (zinc finger protein 678)
- ZNF845 (zinc finger protein 845)
- ZNF852 (zinc finger protein 852)
- ZNF92 (zinc finger protein 92)
